Organism: Homo sapiens
Source: DoRothEA, low-confidence levels D and E
Confidence scale: A (highest, curated) to E (lowest, predicted from motifs or co-expression)

Confidence E, positive mode of regulation (1394):
AASDHPPT ABCA5 ABCC1 ABCD3 ABHD2 ABRAXAS2 ACACB ACADL ACAP2 ACBD3 ACBD5 ACSL3 ACTN4 ACTR2 ADAM10 ADAM17 ADAM9 ADAR ADGRE5 ADIPOR1 ADO AFG3L2 AGGF1 AHCYL1 AIP
AIRIM AKAP11 AKAP13 AKIRIN1 ALDH9A1 ALG10 ALG11 ALKBH7 AMD1 AMMECR1 AMPD3 ANAPC5 ANHX ANKDD1A ANKEF1 ANKIB1 ANKRD12 ANKRD17 ANKRD29 ANKRD36 AP1AR AP1G1 AP1S1 AP1S3 AP3B1
AP3M1 AP4E1 AP5M1 APC API5 APLP2 APOOL APPL1 AQR ARCN1 ARF6 ARFGEF1 ARFGEF2 ARHGAP5 ARHGEF12 ARHGEF15 ARID2 ARK2N ARL17B ARL2 ARL2BP ARL5A ARL8B ARMC3 ARMS2
ARPC1B ARRDC2 AS3MT ASAH2B ASB6 ASCC3 ASF1A ASH1L ASXL2 ATAD1 ATE1 ATF6 ATG4D ATMIN ATP11A ATP11B ATP1A2 ATP2A1 ATP2A2 ATP2C1 ATP5F1D ATP5MGL ATP6V1A ATP8B1 ATRN
ATRX ATXN1L ATXN7L3B AXIN2 AXL AZI2 AZIN1 B3GNT5 BACH1 BAD BAG5 BAZ1B BBLN BBS5 BCL2L13 BCL7C BDP1 BECN1 BICD2 BICRA BIRC6 BLOC1S1 BLOC1S6 BLTP2 BLTP3A
BLTP3B BMS1 BNIP2 BOD1L1 BPNT2 BRAP BRCC3 BRPF3 BTBD1 BTBD6 BTBD7 BTF3L4 C11orf58 C12orf57 C16orf54 C1orf74 C1QTNF1 C21orf91 C2CD5 C2orf69 C3orf38 C5orf22 C5orf24 C6orf120 CAB39
CABP1 CAND1 CANX CAPRIN1 CARMIL1 CARMIL2 CASK CASP8AP2 CAST CATIP CAVIN3 CBFA2T2 CBLL1 CC2D1A CCDC117 CCDC149 CCDC3 CCDC47 CCDC54 CCER2 CCL26 CCNK CCT4 CD164 CD82
CDC27 CDC34 CDC50A CDC5L CDC73 CDHR4 CDK11A CDK11B CDK12 CDKN2D CDYL CEBPZ CEP20 CEP250 CEP350 CEP68 CEP76 CERS5 CERS6 CERT1 CFAP77 CFAP97 CHADL CHAMP1 CHD8
CHD9 CHI3L2 CHM CHMP2B CHMP4A CHP1 CHUK CKAP5 CLCC1 CLCN3 CLDN6 CLEC16A CLEC18A CLEC18C CLEC4C CLINT1 CLIP1 CLN3 CLOCK CLPSL1 CLPSL2 CLPTM1 CLPX CLTC CMTM6
CNOT1 COA7 COG5 COPA COPB1 COPB2 COPG1 CORO1B COX10 COX4I2 COX6A2 COX7A1 COXFA4L3 CPD CPEB4 CPNE3 CPSF2 CPSF4 CRB3 CRIP2 CRK CRKL CRTC3 CRX CRYBG3
CSDE1 CSE1L CSNK1A1 CSNK2A1 CST3 CSTF2T CTNNA1 CTR9 CTSS CUL3 CUL5 CWC25 CYB561A3 CYB5R3 CYP27C1 CYP51A1 DAGLB DARS2 DBT DCAF1 DCAF10 DCAF12 DCAF7 DCLRE1A DCP1A
DCTN4 DDAH2 DDB2 DDHD1 DDHD2 DDX1 DDX17 DDX18 DDX19A DDX21 DDX42 DDX46 DDX52 DDX6 DENND2A DENND4C DHRS4L2 DHX29 DHX32 DHX34 DHX36 DHX9 DIP2B DIS3 DIXDC1
DLAT DLG1 DMWD DMXL1 DNAH2 DNAJA2 DNAJC12 DNAJC14 DNAJC21 DNAJC24 DNAJC3 DNAJC30 DNAJC4 DNAJC5B DNM2 DNTTIP1 DNTTIP2 DOC2A DOCK8 DPF2 DPM3 DPP8 DR1 DRC4 DSC2
DSG2 DXO DYNC1H1 DYNC1LI2 DYNC2LI1 EAF1 EARS2 ECPAS EDEM1 EDEM3 EDF1 EEA1 EFCAB14 EFL1 EFR3A EGLN1 EI24 EIF1AX EIF2AK4 EIF2S1 EIF3A EIF3J EIF4E EIF4G1 EIF4G2
ELF1 ELOA EMC1 ENKD1 ENOX2 ENTPD7 EP300 EPB41 EPHA1 EPRS1 ERAP1 ERAP2 ERBB2 ERC1 ERI3 ESF1 ESPL1 ETV3 EXOC3L1 EXOC5 EXOC8 EYA3 FAAP20 FAF2 FAHD1
FAM120A FAM135A FAM168B FAM169A FAM178B FAM186B FAM199X FAM234A FAM32A FAM50A FAM78A FAM89B FAM91A1 FAN1 FASTKD2 FBXO11 FBXO22 FBXO28 FBXO40 FBXO45 FBXW11 FBXW2 FCER2 FCF1 FEM1B
FES FGD2 FGD6 FGFR1 FHIP1A FIS1 FKBP6 FKBP8 FKBP9 FLAD1 FMOD FNDC3A FNTB FOXD4 FOXD4L5 FOXD4L6 FPR1 FRMD4A FRRS1 FRS2 FSCN1 FSCN3 FUT5 FZR1 G3BP1
G3BP2 G6PC1 GALNT1 GALNT9 GALR2 GAN GAPVD1 GART GCC2 GDI2 GEMIN5 GFM1 GFM2 GIGYF2 GIT2 GK5 GLIS2 GLO1 GMPS GNA13 GNAI3 GNE GNG10 GNL3L GNPNAT1
GNS GOLGA4 GOLGA7 GON4L GOSR1 GPATCH11 GPD2 GPR143 GPR32 GPR75 GRAMD1A GRIA4 GRIN2D GRIP2 GSDMA GSK3B GSPT1 GSR GTF2A1 GTF2H3 GTF2I GTF3C3 GTF3C4 GUF1 GUK1
H6PD HACD2 HACD4 HAUS2 HAUS5 HAUS6 HBQ1 HBS1L HCCS HEATR1 HECTD1 HELZ HERC1 HERC3 HERC4 HES4 HIGD2A HIPK1 HIPK2 HIPK3 HK1 HMGCR HMGCS1 HMGN1 HMGN4
HNRNPC HNRNPF HNRNPK HNRNPU HOMER3 HPS3 HPS4 HPS5 HS2ST1 HSBP1L1 HSD17B12 HSPA13 HSPA4 HSPA4L HSPA9 HSPB2 HUWE1 IARS2 IBTK ICE1 IDE IDH3A IFITM2 IFITM3 IFNAR1
IFT140 IFT88 IGF2R IL34 IMP3 INCENP INTS2 IPO5 IPO7 IPO8 IPO9 IPPK IQCE IRAK3 IREB2 ITCH ITGA2B ITPR2 ITPRIPL2 ITSN2 JAK1 JMJD6 KANSL2 KANSL3 KAT6A
KCTD14 KCTD20 KCTD5 KCTD6 KDF1 KDM1B KDM5A KDM5B KIAA0232 KIAA1143 KICS2 KIF16B KIF21A KIF22 KIF2A KLC3 KLF2 KLHDC10 KLHL11 KLHL15 KLHL41 KLHL8 KLHL9 KLK9 KMT2C
KMT2D KPNA3 KPNA6 KPNB1 KRAS KRR1 KTN1 L2HGDH LAMP2 LAMTOR3 LAMTOR4 LANCL1 LARP1 LARP4 LEUTX LIN54 LMAN1 LMBR1 LMBRD2 LNX2 LONP2 LPCAT3 LRBA LRP12 LRPPRC
LRRC2 LRRC58 LSM14A LSM2 LTN1 LYPLA1 LYRM2 LYSMD3 LYST LZIC M6PR MAB21L3 MACROH2A1 MAD2L1 MAGT1 MALT1 MAN1A2 MAP1LC3A MAP1LC3B MAP2K1 MAP2K4 MAP3K1 MAP3K11 MAP3K19 MAP7
MAPK1 MAPK11 MAPK3 MAPK6 MARCHF2 MARS2 MARVELD2 MB MBNL3 MBOAT4 MBTPS2 MCFD2 MCM4 MCMBP MCOLN3 MCRIP1 MDN1 ME1 MED1 MED13 MED13L MED24 MEF2A MEGF9 MEIOC
MEIS3 MELK METRN METTL13 METTL26 MFAP1 MFAP3 MFSD6 MGAT2 MGMT MIA3 MIB1 MICOS13 MID2 MIEF1 MILR1 MIOS MKLN1 MKRN2 MMADHC MMP17 MMP19 MMS19 MOB1A MPHOSPH10
MPV17L MRPL10 MRPL19 MRPL28 MRPL34 MRPL41 MRPL55 MRPS10 MRPS30 MRPS35 MSANTD4 MSH3 MT-ATP6 MT-CYB MT-ND3 MT1M MTDH MTF1 MTMR12 MTMR6 MTOR MTPN MTREX MTRR MUC4
MYADM MYCBP2 MYH13 MYSM1 MZT2B NAA15 NAA20 NAA30 NAA50 NANP NARS1 NBEAL1 NBL1 NBR1 NCBP2 NCKAP1 NCOA2 NCOA3 NCOA4 NDE1 NDFIP2 NDUFA11 NDUFA13 NDUFB7 NDUFB8
NDUFS1 NEK4 NEMF NENF NF1 NFAT5 NFATC3 NFKB1 NIBAN3 NIF3L1 NIPA2 NIPBL NKAPD1 NKIRAS2 NME3 NME4 NOMO2 NOP9 NOSIP NOTO NPAT NPEPPS NPIPA3 NRAS NRIP1
NRTN NSD1 NSD2 NT5C2 NT5M NUBP2 NUCLEOLIN NUDT21 NUP153 NUP155 NUP205 NUP50 NUP88 NUS1 NXNL1 OLA1 OPA1 OPN3 OSBP OSBP2 OSBPL11 OSBPL8 OTUD5 OTUD6B OXR1
P2RX5 PAAF1 PABPC1 PAICS PAIP2 PAK2 PALB2 PALLD PALS1 PANK2 PANK3 PARG PARP1 PARP15 PATL1 PBRM1 PCBP1 PCBP4 PCDHGA6 PCDHGA9 PCDHGB5 PCDHGB7 PCDHGC3 PCNX1 PDCD6IP
PDCD7 PDCL PDCL2 PDE12 PDIA6 PDLIM7 PDPK1 PDS5A PDZD8 PEX13 PFDN5 PGM2 PGS1 PHAX PHF20 PHF6 PHF7 PHKG2 PHYH PIGN PIGQ PIGT PIK3CD PIK3R4 PIKFYVE
PIN1 PINLYP PIP4K2C PJA2 PKD1L2 PLA2G15 PLAA PLK5 PLS1 PMF1 PNPLA8 PNPO POFUT3 POGK POGLUT3 POLE3 POLR1B POLR1F POLR2A POLR2B POLR2J POLR2J3 POLR3B POLR3K POMGNT1
POMK PPAT PPIG PPM1L PPP1CA PPP1CC PPP1R12C PPP1R14A PPP1R36 PPP1R3D PPP1R8 PPP2CA PPP2R2A PPP2R5D PPP2R5E PPP4R3B PPP6C PPTC7 PRDM4 PRDX2 PRELID3B PRKAR1A PRKAR2A PRKDC PRMT5
PRODH PRORP PRPF40A PRR5 PRRC1 PRRC2B PRRC2C PRTN3 PRX PSMA6 PSMC1 PSMD7 PSME3 PTAR1 PTBP3 PTPN11 PTPN13 PTPRS PUM1 PURA PUS1 PVR QNG1 QSER1 RAB10
RAB11A RAB11B RAB11FIP1 RAB11FIP2 RAB14 RAB18 RAB34 RAB3GAP1 RAB3GAP2 RAB5A RAB6A RAB7A RAB8A RABAC1 RABGEF1 RABL3 RAD23B RAD50 RAD51D RALGAPB RAMAC RAN RANBP2 RANBP6 RANBP9
RAPH1 RB1 RB1CC1 RBAK RBBP5 RBM5 RBM8A RBMXL1 RC3H2 RCOR1 RDX RECQL REEP2 REST REXO1 RFFL RFWD3 RGP1 RGS7 RHBG RHOC RIF1 RILPL1 RIMKLB RIMOC1
RIOK3 RIOX2 RIPK1 RIPOR2 RLIG1 RLIM RMND5A RNASEH1 RNASEH2C RNF111 RNF125 RNF14 RNF141 RNF145 RNF169 RNF20 RNF40 RNF6 RNF8 RNMT RO60 ROCK1 RP2 RPL13 RPL23A
RPL28 RPL3L RPL6 RPL7L1 RPRD1B RPS10 RPS10-NUDT3 RPS15 RPS6KA1 RPS6KA3 RPS6KB1 RPS7 RRAS RRM1 RRM2B RRP15 RRP1B RSBN1 RTL6 RUFY3 RYR1 SACM1L SARS2 SBNO1 SC5D
SCAF11 SCARB2 SCO1 SCRN3 SCYL2 SDAD1 SDE2 SEC16B SEC23A SEC23B SEC23IP SEC24A SEC24B SEC24C SEC63 SECISBP2L SEL1L SELENOI SELPLG SENP1 SERBP1 SERF2 SERGEF SERINC1 SERPINB2
SERPINB6 SERPINE1 SET SETD2 SETD7 SGPP2 SH2B3 SH3GLB1 SHARPIN SHISA5 SHOC2 SHPRH SIKE1 SIRT2 SKIC8 SLAIN2 SLC12A4 SLC12A6 SLC12A9 SLC16A7 SLC18B1 SLC1A6 SLC23A2 SLC25A2 SLC25A46
SLC27A5 SLC2A4RG SLC30A6 SLC31A1 SLC35E1 SLC35F5 SLC39A6 SLC39A9 SLC4A1AP SLC67A2 SLC7A6OS SLC9A1 SLK SLU7 SMAD1 SMAP1 SMARCA5 SMARCC1 SMC1A SMC2 SMC3 SMC4 SMCR8 SMG1 SMG6
SMG8 SMIM15 SMIM29 SMN2 SMPDL3B SMURF1 SNAPIN SNX11 SNX2 SOCS6 SON SOWAHC SP1 SP3 SPAG4 SPG11 SPINK2 SPINT2 SPIRE1 SPMIP3 SPON2 SPRTN SPTLC1 SPTY2D1 SRFBP1
SRP68 SRP72 SRPK1 SRRD SRRM5 ST6GALNAC1 STAG1 STAM STAT4 STAU1 STK24 STK26 STK36 STOML1 STPG1 STRBP STRN STT3A STT3B STX17 STX1B STXBP5 STYXL1 SUOX SUPT16H
SUPT5H SUZ12 SYNCRIP SYPL1 TAB3 TAF1 TAF2 TAF4B TAOK1 TAOK3 TASOR2 TAX1BP1 TBC1D14 TBC1D25 TCAF1 TCEA1 TCF20 TCF25 TECR TEX2 TFAM TFIP11 TGFBRAP1 TGM2 TGOLN2
TGS1 THAP9 THUMPD3 TIFA TIPIN TJP1 TM9SF1 TM9SF2 TM9SF3 TMA7 TMBIM6 TMC5 TMCO1 TMED10 TMED2 TMED8 TMEM106B TMEM131 TMEM167A TMEM184C TMEM185B TMEM192 TMEM219 TMEM33 TMEM91
TMF1 TMOD3 TMPPE TMTC1 TMX1 TNFRSF1B TNFRSF9 TNFSF12 TNKS2 TNPO1 TNPO3 TNS2 TOM1L1 TOMM20L TOMM5 TOMM7 TOMM70 TOP1 TOP2A TOP2B TOR1A TOX2 TOX4 TPR TRAF3IP3
TRAM1 TRAPPC10 TRAPPC11 TRAPPC8 TRIM24 TRIM37 TRIM44 TRIM73 TRIM74 TRIP11 TRIP12 TRMT10C TRMT61B TRPM7 TRRAP TSLIG3C TSN TSR1 TSTD2 TTC28 TTLL4 TTLL6 TUBB4A TUSC1 TUT7
TVP23B TWF1 TYW2 UBE2G1 UBE2K UBE3A UBE3C UBE4A UBFD1 UBLCP1 UBQLN1 UBQLN2 UBR5 UBXN4 UCHL5 UEVLD UFL1 UGDH UGGT1 UHMK1 UNC45A UPF1 UPF2 UPRT URB1
URB2 URGCP URGCP-MRPS24 USO1 USP1 USP10 USP14 USP29 USP32 USP34 USP37 USP38 USP50 USP6NL USP7 USP8 USP9X UTP14A UTP14C UTP23 UTP25 UTP3 UVRAG VAMP5 VAMP7
VAPA VCF1 VCPIP1 VDAC2 VEGFB VEZF1 VHL VIRMA VKORC1 VKORC1L1 VPS13B VPS13D VPS26A VPS28 VPS35 VPS37A VPS4B VRK2 VTA1 VTI1A VWA3A VWA8 WAC WAPL WASHC5
WDR12 WDR13 WDR26 WDR3 WDR43 WDR44 WDR47 WDR82 WFDC3 WIPF2 WNK1 WRN WWC2 XIAP XPO4 XPO7 XPOT XPR1 XRCC5 XRN2 YAP1 YES1 YIF1B YIPF5 YIPF6
YJEFN3 YLPM1 YME1L1 YPEL1 YTHDF2 YTHDF3 YWHAB YWHAQ ZBED6 ZBTB11 ZBTB2 ZBTB24 ZBTB33 ZBTB43 ZBTB6 ZC3H13 ZC3H15 ZC3H7A ZDHHC20 ZDHHC5 ZDHHC9 ZFHX2 ZFP91 ZFR ZFYVE16
ZFYVE9 ZHX1 ZMPSTE24 ZNF114 ZNF146 ZNF148 ZNF24 ZNF281 ZNF334 ZNF335 ZNF33B ZNF34 ZNF358 ZNF414 ZNF430 ZNF45 ZNF468 ZNF507 ZNF514 ZNF561 ZNF568 ZNF57 ZNF627 ZNF644 ZNF649
ZNF687 ZNF688 ZNF695 ZNF699 ZNF708 ZNF749 ZNF784 ZNF800 ZNF805 ZNF829 ZNF836 ZNF846 ZNG1A ZNHIT1 ZP3 ZRANB1 ZW10 ZYG11B ZZZ3

Transcription factor: ZNF770 (zinc finger protein 770)
